Organism: Mus musculus
Source: Enrichr library MGI Mammalian Phenotype 2017
Set type: genes associated with a phenotype

Genes (19):
Prdx1 Cop1 Flt3 Fasl Becn1 Crebbp Slc29a3 Ing2 TP63 Cdkn2a E2f1 Suz12 Met Stk4 Pinx1 Pole Cdkn1a Fbxo4 Stag1

Gene list: MP:0009321 increased histiocytic sarcoma incidence
